GO term: reproductive behavior
Species: Drosophila melanogaster
Database: Gene Ontology annotations
Description: The specific behavior of an organism that is associated with reproduction.
Identifier: GO:0019098
Synonyms: reproductive behavior in a multicellular organism; reproductive behaviour
Parent terms: is a behavior; is a multicellular organismal reproductive process
Child terms with annotated genes: mating behavior (303); egg-laying behavior (14)
Aspect: biological process
Further genes annotated only to more specific terms: 311
Evidence codes: IEA electronic annotation; IGI genetic interaction; IMP mutant phenotype

Genes annotated directly (3):
- CASK (CASK): involved in, IEA
- Ir52c (Ionotropic receptor 52c): involved in, IMP PMID:25123314
- Ir52d (Ionotropic receptor 52d): involved in, IGI with Ir52c PMID:25123314
